Gene set: Cyproheptadine
Species: Homo sapiens
Database: Enrichr library MAGMA Drugs and Diseases
Set type: genes mapped to variants associated with a trait
Resource: https://github.com/nybell/drugsets/tree/main/DATA/GENESETS

Genes (13):
ADRA1A ADRA1B ADRA1D CHRM1 CHRM2 CHRM3 CYP2D6 DRD1 HRH1 HTR2A HTR2C HTR6 HTR7
